Organism: Danio rerio
Source: Alliance of Genome Resources curated wild-type expression
Aspect: zebrafish anatomy

Genes expressed here (4):
- dlx2a (distal-less homeobox 2a): (Pharyngula:Prim-25, RNA in situ) PMID:15932752
- gcm2 (GCM transcription factor 2): (Hatching:Pec-fin, RNA in situ) PMID:15327784; (Hatching:Long-pec, RNA in situ) PMID:15327784; 1 more
- hand2 (heart and neural crest derivatives expressed 2): (Pharyngula:Prim-25, RNA in situ) PMID:16344459
- sox9a (SRY-box transcription factor 9a): (Larval:Protruding-mouth, RNA in situ) PMID:30643696

Further genes annotated to more specific terms (3):
- adarb1a (adenosine deaminase RNA specific B1a)
- brpf1 (bromodomain and PHD finger containing, 1)
- eif3ea (eukaryotic translation initiation factor 3, subunit E, a)

Structure: pharyngeal arch 6 skeleton
Anatomical cluster made up of skeletal and cartilaginous elements of the sixth pharyngeal arch, also called fourth gill or branchial arch.
Identifier: ZFA:0001230
Synonyms: branchial arch 4 skeleton; gill arch 4 skeleton; visceral arch 6 skeleton
Parent terms: is a anatomical entity; is a anatomical cluster; part of pharyngeal arch 3-7 skeleton; part of pharyngeal arch 6
Child terms with annotated genes: ceratobranchial 4 cartilage (4)
